# nfya-1 (Nuclear transcription factor Y subunit nfya-1)

Organism: Caenorhabditis elegans
Source: ChIP-Atlas target genes
Method: ChIP-seq peaks within 1 kb of the transcription start site, averaged over public experiments; at most 1,000 genes are listed

Genes ranked by mean peak score (1000):
imp-2, enpl-1, hsp-60, Y22D7AL.10, ubql-1, pdi-3, crt-1, sop-2, hsp-3, C15H9.5, hsp-90, C47E8.4, C47E8.11, pdi-6, serp-1.1, pdi-2, mdt-26, ift-43, fut-3, wwp-1, icd-2, Y105C5A.1, idpp-15, ZC21.10, tasp-1,
rnf-113, K01G5.10, tba-1, cox-5B, rpl-3, rpl-15, K11H12.8, K11H12.1, trap-3, sec-61.B, swsn-4, spo-11, rpl-35, rpl-18A, cyc-2.1, Y17G9B.5, ntl-2.1, drap-1, aagr-3, cox-5A, rps-20, ekl-4, Y105E8A.14, rpb-3, pas-4,
act-4, mog-4, rps-19, hsr-9, set-16, drr-2, tbc-14, rps-3A, ifet-1, rpl-11.2, iff-2, F54C9.14, top-2, npp-3, rpl-14, ZK1248.17, H41C03.3, nfya-1, lsd-1, cct-8, Y55F3AR.2, lin-9, cbp-1, mcrs-1, atp-1,
Y65B4BL.7, rps-10, tmem-39, cdc-48.1, C06A1.6, spcs-3, K12H4.6, K12H4.5, K12H4.3, tra-3, dld-1, nspg-9, tag-340, nhl-2, rfc-4, eef-1A.1, C55A6.12, nra-2, lin-53, mac-1, lsy-12, ife-2, ndk-1, cert-1, F40E12.1,
eelo-2, T26A8.4, ska-3, rps-12, rps-28, Y41D4B.4, tba-2, C47B2.2, mig-5, cct-1, egg-5, F40E3.3, sucl-1, nhr-49, zig-1, wapl-1, htz-1, tag-30, let-92, ech-2, pdtf-1, dpy-23, Y25C1A.8, tim-1, Y75B8A.23,
eef-1A.2, rps-23, dpm-3, rpl-37A, bop-1, unc-62, rpl-22, ify-1, Y59A8B.24, prp-8, bath-42, egl-30, C53H9.4, gpb-1, F44E5.17, set-21, rpl-7A, M106.3, clc-31, rpl-12, lin-54, puf-9, atat-2, gmps-1, cap-2,
Y47G6A.9, rpl-6, W09C5.12, vha-8, C17H12.2, eef-2, clsp-1, meic-1, sec-61.G, F32D8.7, F32D8.13, rsp-6, C33H5.13, B0205.5, ceh-93, R04A9.9, lin-7, Y54G11A.9, Y54G11A.17, elof-1, hat-1, M03C11.3, ubq-2, frg-1, ZK1010.2,
T27A8.7, trap-2, ile-2, glit-1, dnj-14, gpap-1, scpr-1, Y45G5AM.7, ceh-6, cox-6B, nduc-2, Y71H2AM.20, fbxb-58, rsp-8, sem-4, egl-3, Y105C5A.1272, Y105C5A.1268, F26E4.3, tat-1, ZK858.6, his-37, C50F4.6, malt-1, ceh-38,
ZC506.1, ins-39, lsy-2, sig-7, mig-14, rab-18, par-2, kbp-4, plrg-1, jtr-1, Y77E11A.7, pqn-21, cye-1, cec-1, vig-1, sco-1, C01F1.6, rml-4, attf-2, F09G2.2, unc-16, ZK1098.12, nob-1, sqd-1, pqn-51,
K11D12.14, set-26, tsr-2, ran-1, cup-14, ndub-8, dkc-1, rpl-7, rab-11.1, czw-1, F20D12.12, rpl-36A, nuo-1, nbs-1, C09H10.4, Y61A9LA.3, mai-2, B0546.4, pal-1, rps-15A, polh-1, F53A3.7, nduf-2.2, dlc-1, pole-3,
eel-1, klp-7, nol-10, cec-5, K08F11.1, tub-2, Y71G12A.5, Y37F4.7, Y39B6A.43, lsm-6, zfp-3, wip-1, larp-1, vps-15, C16E9.2, ergo-1, bath-23, Y49F6C.8, let-70, klc-1, atg-7, madd-3, mrck-1, pir-2, rps-13,
nfx-1, B0511.11, F17E5.2, pde-12, tlp-1, F02E9.5, mtm-3, ntl-11, cdk-7, vha-12, Y37E3.19, F13H8.2, rps-17, sec-24.1, nhr-1, swsn-7, erd-2.1, maa-1, C18D11.3, tre-1, dad-1, epg-7, rpl-5, col-38, cnk-1,
pqn-59, ttc-7, fust-1, ddp-1, pqn-87, snt-2, rps-29, F58D5.5, mdt-19, apb-1, cmtr-1, nos-3, Y53C12B.1, fbxl-2, unc-115, snr-4, R11E3.19, F46H5.2, eif-3.C, F35G12.5, F44E5.4, F07H5.13, fbxa-90, efl-1, eef-1G,
ctf-4, uggt-1, thoc-7, rpl-29, rpl-21, C14B9.10, B0513.4, twk-45, mans-3, Y18D10A.4, swsn-3, F36A2.7, vps-32.1, icd-1, C56C10.7, bet-2, rps-16, mut-15, fib-1, rpn-3, hsp-110, ZK909.3, Y54G11A.1, lin-59, C36B1.9,
ppm-1.A, vps-39, ndab-2, rpl-41.2, rpl-41.1, gnrr-1, C08H9.16, asb-2, T28B8.1, rpl-19, spc-1, hex-3, fbxb-85, tmie-1, gldi-8, Y87G2A.18, Y87G2A.1, eif-3.B, rpl-34, ppm-1.H, pfd-1, F01G4.6, K11D2.4, mcm-3AP, otub-2,
abcf-2, T27E9.2, bca-2, vha-15, rps-15, F36A2.9, rpl-38, lis-1, T03F6.10, set-4, vps-25, lntl-1, lin-66, siah-1, F13C5.2, zip-2, oxy-5, dhhc-11, klp-6, C16A11.2, epn-1, rbc-2, ndua-8, Y54F10AM.15, ztf-7,
T24B8.3, tbx-2, vps-60, F41E6.15, wac-1.1, H05C05.2, usp-4, F53C11.5, eor-2, Y56A3A.2, srab-24, ins-13, ubc-25, fahd-1, ZK688.5, nlp-4, F59C6.18, hrpf-1, gpc-2, Y54F10AR.2, sre-23, wdr-46, tmem-107, rps-26, nrde-2,
atad-3, R04F11.5, R04F11.2, F44E7.4, rpl-13A, lias-1, rpl-35A, farl-11, smu-1, D1086.21, F28C10.3, snr-6, Y49E10.16, gst-27, gst-26, fau-1, rpl-39, C26F1.3, unc-85, C06A6.2, rilp-1, Y37D8A.4, seip-1, hsp-6, C37H5.5,
unc-103, klp-13, rps-3, sna-3, swp-1, rpl-23, rab-5, nmat-2, epc-1, Y111B2A.12, rpl-10a, Y71F9AL.9, epg-9, mif-4, ipla-6, rps-27A, rpa-2, spk-1, rheb-1, B0464.9, unc-37, C34C12.8, sms-2, arr-1, scpl-3,
mig-38, F40F11.3, dnsn-1, C24H12.4, taf-12, irx-1, kin-29, F08G2.5, mus-81, svh-11, din-1, ppk-2, snrp-40.1, F08G12.3, ceh-13, Y116A8C.30, thk-1, rad-51, rme-4, rps-4, lec-12, Y43B11AR.3, hrpr-1, wshc-2, rps-24,
T07A9.14, hrpa-1, F59A6.11, ccar-1, ppm-2, syx-5, F55A11.1, B0284.3, F53A2.9, rplp-1, phb-1, rpl-27A, hsp-25, prp-19, emb-1, K10D2.5, maph-1.1, fipr-17, Y48A6B.3, unc-14, rpsa-1, rbg-3, B0393.8, C27C12.4, C27C12.1,
unc-108, C04A11.5, sec-15, mek-5, C37A2.8, C28G1.2, sgt-1, btbd-10, tomm-20, lin-28, nucb-1, rps-7, T13C5.6, C14F11.7, Y94H6A.3, pqn-20, rplp-2.1, etfm-1, C14A11.9, sea-2, sqv-6, Y50D4C.6, casc-3, dnj-13, F54D5.9,
acy-1, F10E9.3, pqn-70, spcs-2, mrg-1, T14G11.1, smg-8, lam-1, W03F8.4, frm-5.2, wht-3, har-1, let-526, oac-39, cct-7, T10B5.4, mex-1, col-72, hmgs-1, F25B4.4, rab-7, W03C9.5, pdhk-2, wrt-5, pcn-1,
lgg-2, unc-112, K04B12.2, dnj-9, flh-2, cls-2, R107.5, M02F4.2, rsd-2, cept-2, Y20F4.8, sox-2, sor-3, rpl-17, aps-3, Y48G8AL.7, cnnm-2, R04E5.9, spat-2, mecr-2, atg-9, prx-1, mgrn-1, Y39E4B.6, rpl-18,
hrpk-1, unc-33, rsl-24D1, nra-3, Y39G8B.2, str-150, mekk-3, haf-3, F57A10.2, kin-2, hyls-1, hpo-9, eat-16, F40B5.2, hsp-12.3, F38E11.9, sri-5, rsr-1, Y50E8A.12, brc-1, C41H7.2, ahcy-1, acdh-7, Y54G11A.2, ntl-3,
mif-1, imb-3, bag-1, wee-1.3, Y53C12A.6, Y53C12A.11, sym-4, gclm-1, srlf-26, rpb-11, W01G7.4, sti-1, hrpu-2, eef-1B.1, aco-2, lin-23, cgh-1, C07H6.9, sap-140, tmed-10, C03A3.2, W05H12.4, C01A2.1, npp-8, snr-3,
rsp-5, klc-2, clu-1, prp-40, ccdc-12, Y69A2AR.18, Y116A8C.27, trap-1, slrp-1, eif-3.J, mau-2, C18B12.4, vps-22, rps-21, C27F2.9, chd-7, lgg-1, Y43F8C.3, scc-1, rpn-5, Y57G11C.5, hsp-1, clec-196, gpa-7, nhr-47,
dnj-19, fdx-2, Y73F8A.26, gcy-33, cpr-9, klp-18, cogc-2, tag-353, cup-2, pph-4.1, Y75B8A.31, atx-2, ecps-1, Y56A3A.7, mrps-7, Y57G11C.3, C50C3.12, rps-9, lsm-1, pfd-6, acs-19, F36H9.4, try-6, C08F8.3, unc-40,
npp-7, ddb-1, M18.6, mrps-28, nfki-1, vbh-1, mrpl-17, Y54E10A.6, nurf-1, F21C3.6, met-1, C43E11.12, sec-61.A, rsp-2, rsp-1, rps-18, ogt-1, R13A5.7, lin-36, syf-2, K04G7.1, spas-1, rpl-31, sac-2, fzr-1,
tdrd-3, mab-9, myrf-1, glb-34, phb-2, W02D3.4, W02D3.13, wdr-23, disl-2, T24G10.2, eya-1, ztf-9, cpt-2, bed-2, C08F8.9, spin-4, rsp-3, rcat-1, shq-1, T26G10.1, miz-1, hpr-17, F32A11.1, K05C4.7, gex-3,
R11.4, npr-23, atp-2, C34E10.12, C34E10.10, rfp-1, R05D3.8, atp-3, F27C1.2, T02E1.2, syd-2, twf-2, rsp-4, rps-27, ndx-6, picd-1, mfsd-13.1, imb-1, rpl-28, mrpl-49, ccb-1, zfyv-19, lig-4, akap-17A, clk-2,
C07H6.2, ruvb-2, T22D1.18, mpk-2, rps-5, dhhc-3, mrpl-15, hel-1, C26D10.4, mec-6, cey-1, sas-6, Y45F10D.7, cyn-3, Y97E10AR.1, dhhc-9, jhdm-1, xbp-1, glr-6, aqp-10, C55C3.8, pfs-2, agl-1, citk-1, apa-2,
C06B3.7, C06B3.6, agt-2, F09E5.3, vha-1, sqv-3, mes-4, smgl-2, F09C8.2, ubc-7, sld-2, set-24, larp-5, ahsa-1, F48A11.4, C01G10.7, cpsf-1, unc-76, ZC317.7, cebp-1, plpp-1.1, mdt-1.2, phm-2, rbd-1, T23F6.3,
misc-1, B0432.10, zyg-1, sam-4, ddl-1, F59E12.17, yop-1, sdc-2, mrpl-37, lin-38, C26H9A.3, enee-1, mif-3, F13G3.10, tag-281, tag-280, hst-2, Y53G8AM.8, pkhm-2, F02C12.3, his-68, his-67, alg-5, Y57G11B.3, F37F2.2,
F56C9.10, rbr-2, lin-40, ceh-92, smr-1, ipla-1, simr-1, C06A5.3, T28B11.1, T27A3.8, Y53F4B.9, Y53F4B.11, phip-1, cids-2, ubc-6, aka-1, srh-57, srh-305, spat-3, cdk-11.2, gtbp-1, glt-3, K08F4.3, Y73C8B.2, Y73C8B.1,
ubxn-3, pab-2, atf-6, nhr-48, ins-33, hrpu-1, F09E5.8, unc-60, F53E2.2, npp-18, rpl-23A.2, C34B7.1, rpl-9, lpd-7, R12E2.13, zip-4, nol-58, F16B12.6, nol-56, srpa-68, srh-16, ears-2, uncp-18, zip-1, Y50D4C.12,
fbxl-1, sdha-1, mrps-21, jmjd-1.2, F29B9.11, vrp-1, Y54G2A.28, mab-5, lsy-13, gtsf-1, pbs-1, hmg-1.2, K08D12.3, haf-9, fubl-3, cdk-1, T05G5.1, col-181, mrpl-28, dnbp-1, tram-1, C24F3.2, F54F2.6, exos-3, fkb-6,
F31D4.2, rpl-13, pafo-1, mrpl-45, Y119D3B.12, rpn-9, mev-1, ced-9, T07C4.12, T06D8.9, F21D5.7, F21D5.6, arf-1, Y43F8B.2, dpy-27, aakg-5, dnj-11, F38A5.2, F54D10.5, tos-1, pcbd-1, hrde-4, pid-4, tag-65, ccz-1,
ZK1010.10, twk-5, rbm-39, atg-3, amt-2, nduf-11, pdi-1, C14B1.2, evl-14, dcn-1, toe-4, rpoa-2, aak-2, npp-12, eif-3.E, T23H2.3, B0511.17, lin-13, sly-1, sip-1, cmk-1, his-62, his-61, rae-1, sec-16A.2,
pals-30, dot-1.1, ife-3, B0348.10, Y57G11C.8, gei-1, dpsm-1, mrpl-12, mlcd-1, Y39A1A.22, Y39A1A.21, Y39A1A.20, K04F10.7, pabp-2, marc-3, vps-72, C17E4.11, ZK1290.5, R10E11.5, popl-4, mab-20, dve-1, C18B2.4, tag-325, algn-5
